# PMC6335102 F7

Organism: Homo sapiens
Source: Enrichr library PFOCR Pathways 2023
Set type: genes read from a pathway figure of a published paper
Resource: https://pfocr.wikipathways.org/

Genes (9):
CCN2, ARG1, AR, SMAD3, EGFR, HBEGF, SMAD2, ADAM17, TGFB1

Study: PMC6335102
